Organism: Homo sapiens
Source: Harmonizome dataset BioGPS Human Cell Type and Tissue Gene Expression Profiles
Set type: cell type or tissue
Association: gene-cell type or tissue associations by differential expression of gene across cell types and tissues
Measurement: gene expression by microarray

High expression (1640):
VMO1, USE1, CASQ2, DAGLA, PDX1, CHMP6, TRPT1, CSDC2, CKMT2, MLYCD, SCRIB, XIRP1, NTN3, HTR1B, SLC4A3, HACL2, PLEKHF1, CHRNA2, FBXO40, TRIM54, MRAS, ERCC1, FASTK, SLC12A4, GTF3C5,
TLL2, CCAR2, OTUD7B, ACTC1, KLHL1, HDAC5, PRKACA, CTF1, NPPA, FAM182A, KRT3, NDUFA11, HSF1, HSPB7, HSPB2, HSPB3, MPV17, IHH, FZD8, MECR, UQCR11, LDAF1, NMRK2, GATB, GPR173,
MYOZ2, KLHL21, POPDC2, GRM2, HRC, FARS2, SGCG, SGCA, IDH3G, GADD45GIP1, VEGFB, PLA2G15, NDUFB7, NDUFB2, MYL7, MYL2, MYL3, CHRNB1, ATP5MC3, GYS1, CAND2, ITGB1BP2, MRPL24, CDK16, TIMM8B,
RNF5, GNRH2, S100A1, SGTA, CRIP2, PPP2R3B, NDUFA3, NDUFA9, SCN5A, VAMP5, SIRT5, FABP3, NOL3, DCUN1D2, ATPAF2, NRAP, MYBPC3, SYNPO2L, TNNT2, TNNI3, URM1, PGAM2, COQ8A, NPPB, COQ10A,
MRPL41, CCM2L, ECSIT, CSRP3, MICOS13, TEDAR, UQCRC1, TIMM17B, PIGT, NDUFS8, NKX2-5, TSSC4, DMPK, SLC25A11, PRADC1, AMHR2, PTP4A3, IL2, PLPP7, OPLAH, CD320, TMEM115, GATA4, ABO, CYC1,
TSPAN9, SRPK3, ASB2, DMAC2, PAPOLB, MASP1, NDUFB10, KIR2DL1, TNNC1, ATP5MC1, MYH6, POMGNT1, CLDN11, MAPKAPK3, DAPK3, COX5A, COX8A, UQCRQ, MRPS18A, PADI3, THAP4, UBL4A, OGDH, ZNF688, RBM34,
PPP1R13L, THAP7, HS3ST3B1, TSR3, TLX2, WDR45, CENPB, TXN2, DELE1, PHPT1, ITGA7, NDUFA2, PNKP, GHRH, NDUFAB1, TWF2, ACSM1, GNG5, COX4I1, MYL10, MACROD1, LIN37, RNPEPL1, CD68, MZT2A,
MRPS11, RASIP1, STOML2, SF3B5, NDUFB4, CPTP, FLAD1, ETV2, DRD3, CPLANE2, POLR2L, NDUFA7, IFT27, FGF18, MYH4, MPC1, C19orf53, RGS3, NUDT16L1, ATP5F1B, NDUFS7, BCS1L, FHL2, HHATL, PDK2,
PMF1, KIAA0408, CIAO2B, NDUFS3, FHOD1, PAM16, TUBGCP2, FOXP4, NDUFA13, SLC25A3, RBPMS, RABGGTA, AIP, GDF3, SH3RF2, WDR13, PRO2964, MLX, UQCRFS1, MRPL20, SDHA, SNU13, NLRX1, FAHD2A, H2BC15,
SCAMP3, NECAB3, SLC25A30, C1QA, MDH2, KAT8, RAB1B, PUF60, BCAT2, C1QB, DRG2, DSPP, ZNF764, KHDC1L, GPR75, DGLUCY, NPY4R, NDUFB11, NPLOC4, SNX17, GET3, COX6B1, TADA3, UQCR10, NDUFB9,
ICAM2, IDH2, SPAG8, COX5B, AK1, PPP1R16A, NDUFB1, R3HCC1, TUSC2, AP3S2, COQ9, UBTD1, SDHAP1, HNF4A, MRPS12, PSMD8, FIS1, ZNF358, ATG2A, RRAS, DLST, CD151, SDHC, TAPT1, EMC6,
NALF2, RGL2, ARHGAP1, HIGD2A, PEF1, SMPD1, ATP5MC2, THAP11, CUEDC2, G6PC3, ST8SIA3, PSEN2, NDUFA6, ATP5ME, ATP5F1C, COX7A1, RNH1, EEF1AKMT2, ZNF671, ANTKMT, MCRS1, HCFC1R1, CIAO3, ADCK2, CREB3L1,
SNTA1, GSTK1, CLTB, CHMP1A, MSRB2, FOLR2, SERF2, MRPL34, TPSD1, NECTIN1, TUB, TSPAN4, COMMD4, PTPA, NUBP2, BCKDHA, ACO2, PLEKHO2, BORCS6, ACOT11, ME3, POLR2F, PKIG, NDUFC1, NDUFA10,
SDHB, CAMTA1, RABEP1, PSMD4, HOMER3, RPLP1, NAA10, ZNF254, TRPC2, PTGES2, NDUFS6, VPS28, TRAPPC2L, EIF3K, MAP7D1, PSMB3, THNSL1, GPI, BCL7C, OR2F2, NDUFA8, IFI27, POU4F3, EFEMP2, ZDHHC24,
CHCHD2, NELFB, HRH2, DUSP3, ETAA1, IFRD2, POLR2I, MRPS18B, ZNF675, CCR8, RAB40AL, TMEM147, PYGB, CLEC3B, SHARPIN, CLUH, DEXI, MANEA, MRPL12, ARF5, HOXD13, WDCP, BAG3, TRBV10-2, TMEM109,
LRRC14, DOK1, TP53I11, HECW1, ILK, MAPK3, NDUFV1, FGF8, RWDD2B, ATP5PD, OR3A2, NDUFB6, COPE, KLHL22, PFKFB4, WDR83OS, POLDIP2, PPP2R5D, TMEM204, HSPB6, ZCCHC4, HMGXB3, GPS1, EIF1B, CD2BP2,
VPS72, KANK3, APH1A, OR10H2, NAGLU, HACD1, H2BC3, PPP2R1A, SLC25A4, LOC51145, CC2D1A, LIN7B, LRRC41, MB, MCOLN1, SLC4A10, UBE2M, GATD3, BSG, CEP104, HLA-DRB6, ATP5F1D, ADAM20, MR1, GRID2,
EMC9, EHD4, MAGEB3, MED16, SLC61A1, IL17RC, PHB1, ALDOA, MYL4, CRYM, CBLIF, ZNF142, ARAF, ROMO1, SHOX, COX6A2, DES, ZNF219, SIRT3, DRD5, METTL22, NLGN4Y, PACSIN3, BCKDK, SPATA2L,
RAB40A, RNF31, CYP2A7P1, PRDM5, ENDOG, NUBP1, H3C7, CHST7, ELP6, ZNRD2, ACTN2, TCAP, TACO1, HSD17B8, HTR1A, H4C1, CEBPE, BDH1, LIMS3, NOS3, ANKRD2, MFN2, TGM4, FLNC, ACADS,
GPT, RAMP3, RYR2, POLRMT, CDK18, MGMT, ZBTB33, ACVRL1, TDRKH, RPL3L, MYOM1, LILRB5, HYAL2, THAP3, TMEM120A, BABAM2, SLC5A1, GJA4, HYI, CLDN9, TRIM63, GCAT, CKM, ECI1, ZNF778,
CDSN, NR0B2, NTHL1, HEY2, PLN, LDB3, MYH7, CNNM4, TUBB7P, E2F2, FASTKD4, ZSCAN9, GJA3, C1QC, ARMH3, RDH8, MAPKAPK2, COPZ2, LIMS2, RBM42, HCG9, DOC2B, SH3TC1, HTR4, KIR2DL3,
IFNG, PKN3, PXMP2, PSMB9, SMARCD3, PCBD1, BTF3P11, ETFB, FSHR, HTR7, FZR1, TRIM31, DNMT3L, MGST3, SLC18A3, TMEM222, SCTR, FRMD8, KCNK13, MINDY1, ECH1, TAX1BP3, ZNHIT1, FIBP, LINC00588,
SMTN, LINC01558, TIMM22, ATOX1, ZNF334, PNPLA4, HEMK1, POM121, POMC, H4C2, TPCN1, LMF1, IFNA2, SDHAF1, ARHGEF10L, KCNE1, POLR2J, SUCLG1, GALK2, SNRNP25, THPO, IL22, LGALS3BP, CCL24, INPP5K,
BTNL2, A4GNT, PCYT1B, GSTM4, ERAL1, SLC34A1, MYL12A, IMP3, CLPP, FXYD1, DVL1, ZNF768, NUCB1, IL3, PLA2G2F, AKR7A2, COX17, HMOX2, SRY, CYTH2, RFXANK, POLL, ZFP69B, NF2, RPS28,
DBF4B, RAMP1, PREB, RXRB, NINJ1, GCM2, MUC8, QSER1, F2RL3, WNT2B, SRL, GPR27, NPY2R, TMEM223, CFHR5, MRPL57, PPP1R37, SCNM1, GPAA1, NEU3, ACOT8, SCMH1, MRPL49, S100G, PGAP2,
RPS16, BTBD7, PSMB6, EMD, AUP1, APEH, YWHAH-AS1, OCA2, CNTN5, GRIN2D, FOXI1, GUCA2B, IL23A, TACC2, GSC2, KSR1, GPC1, THAP9, CEACAM21, AFF2, TMEM134, CXCL11, RAPSN, NOTCH3, TUFM,
H2AC11, GFRA1, KCNK15, CCNK, RASGRF1, VDAC2, MYH3, ARL2, ZNF571, KCNA4, BICRA, COX10, GPR50, PML, WDR74, SLCO1B3, RNF167, SPATA6L, LRRC20, CHRNA4, ICA1, PKD2L1, CCDC170, NEUROG2, MRPS2,
ADSS1, ASB4, FLOT2, CRHR2, SCNN1G, XKR8, SLC30A10, HAP1, CUEDC1, DYRK1B, KITLG, NXPE4, ZNF250, TREH, TBX5, PCDHA2, L1TD1, ZBTB7C, VGF, NDUFS2, AURKAIP1, CFD, MRPL23, TTTY2, SOX3,
TMUB2, MRPL11, C6orf136, MUL1, CFAP44, KIR2DL2, MGC4859, MMP11, HSD17B10, LPAR4, RPL23AP53, IL11RA, LBX1, EMILIN2, XRCC3, GABRG3, PMVK, BAD, SIGLEC8, ZXDB, VSX1, NSUN7, MBL1P, NR1I3, ESRRA,
ANAPC11, SLC13A1, ATF7, HADH, SPIN2A, ATRAID, HAVCR1, CYB5R1, CXCR6, PMCHL1, CLUL1, RILP, GUCY2F, NAA60, DRICH1, MARCHF2, SCGB1D1, TP53TG1, USF2, SCAND1, KANSL3, CBARP, CCL1, FSCN2, TRIOBP,
IFT54, EEF1A2, KRT85, DYM, CDC42EP2, DELEC1, H2AC4, PRO2012, DNPEP, CDX4, CDK2AP2, CGGBP1, SELENOW, TM7SF2, PRDX5, MIER2, UBL7, CHM, HERC2P3, PANK4, FAM215A, SPAG7, PSMD3, SEC14L3, STOML1,
ZNF682, CRYBB2P1, ABCC9, BCL7B, OR7C1, HAX1, EFNB1, RIPOR1, GMPPB, BCL2L10, EFNA4, SURF1, SSNA1, CACNA1C, INSL5, NRTN, VWA7, KRT32, LOC100507630, PCDH11Y, IMP4, GAMT, FGF6, REPIN1, CHRNB4,
ZFY, PRPF6, TLX1, ZNF780B, FOXC2, PPP1R3A, RAPGEF1, SLC9A2, LRFN3, IKZF2, CCR3, HAMP, PEX5L, FPR3, CLXN, AQP7, MLNR, OR2B2, POM121L2, LHX5, ENO3, PLA2G5, WNT3, LMX1B, INSL6,
NMBR, PDCD1LG2, APOBEC2, MTUS2, IL36R, BAIAP2L2, TNNI3K, H4C13, CACNA2D1, GRK1, PREX2, F10, ACOX2, RPA4, LMTK2, RORB, HMOX1, CHAD, GRIK3, SSX7, CHRNB3, CRYGA, IVD, ECHDC3, CA4,
H2BC17, ARSB, MYOM2, TUBB1, HSD3B2, SLC25A42, PCDHB1, CCN5, BTN1A1, ALOX12, NR1H2, IFNA5, GJA5, RS1, MTNR1B, CYP2F1, GHSR, GLP2R, CDKL5, TREX2, SMPX, KRT84, ALX4, GPR31, TUBBP5,
RPL10L, PPBPP2, NFIX, TUBA8, ST8SIA2, PPY2P, HRH4, OPN1SW, EPHX3, DOT1L, KCNG2, OR11A1, SLC5A4, INSL4, WDR4, FKRP, IFNA10, STAB1, ASCL2, TAS2R8, PRDM16, IQCH, MMP27, OR12D3, ADRA1B,
ANKRD40CL, IL36G, HPR, PART1, ZNF41, COXFA4L2, TAS2R7, MTHFR, ANKRD1, NOP14-AS1, PSORS1C2, HCG4, NTN1, NEUROG3, SLC9A5, SCNN1D, BNIP1, KRT19P2, IFNA16, GABRB2, ROS1, CDIPT, LAGE3, ZNF225, LAMB2,
MC4R, GRIP1, CTDSP1, ZNF510, RFX1, USP29, TXLNG, TFF2, HMHB1, DNAH9, NPAP1, KRT9, MRPS7, GUCY1B2, TBXT, LOC220077, DSCR4, CYP11B1, TNIP1, ADAM11, TECTA, HAS1, CDH15, OR2C1, DCAF13,
ATG9A, SPATA31C2, OMP, MAGEC3, PDE4DIP, SOX18, CSN3, IFNAR1, NDUFAF7, ENTPD2, OR7A17, GNL3L, GJC1, KBTBD4, NUTF2, MC3R, GNRH1, SLC9A3, FOXD3, PTPRS, IL5RA, DCTN3, TAS2R13, CATSPERB, GPX1,
IGFBP2, ELOB, BRMS1, ANAPC15, NDOR1, BCL2L11, GTF2A1, PRMT7, PLEKHH3, H1-1, IDH3B, TRPC6, CAV3, ZNF157, TOMM22, INSRR, HSPBP1, TIMP4, ABL2, KRT37, TSC2, KIF17, PPY, SLC9A7, PLA2G2E,
NPVF, MTNR1A, ATP6V0B, FRMD1, KIF1C, PPIEL, KRT33A, OCM2, CRYBA4, TAS2R3, DDX49, LGSN, GIP, GSTT4, CHKB, FGF20, CDKL2, IFNA6, UCKL1, LENEP, MYH8, PTPRJ, SNHG20, IL12A, NOL12,
ASMTL-AS1, PCDHB3, ZNF576, XYLB, ATOSB, MCOLN3, FCGRT, SKIL, APBA3, SCAND2P, GP5, GNRHR, PRR14, H3C3, KCNA10, ZNF222, GRIN2B, COA3, ADTRP, HS6ST1, GRIA4, SLCO1B1, MYL9, LY6E, UGT2B4,
MED18, LCMT1, TUBGCP5, AAMDC, FOXB1, DGKQ, HOXA3, SOX14, TIE1, FOXN1, STRA13, CDH20, FAU, LAMTOR2, NCAPH2, INTS14, SZRD1, ST20, POU3F4, GPR39, KCNA3, AFDN, TBX1, ALX1, BBS7,
PCDHA3, GATA6, ID3, SLC29A2, POLR2J2, NDST4, NPBWR2, HMGCL, VCPIP1, ACKR1, HES2, METTL2B, CADM4, KCNJ8, PCDHGA9, ACTR1B, HAGH, GOT1, KAZALD1, HLA-DOA, ADAMTS20, HDHD5, DHPS, H4C6, YAF2,
KLHL4, IRX3, GAS6, STRN, FLII, CDKN2B, ALPI, MROH9, PCDHB17P, PSG7, AVPR2, NGB, OR7E24, TNXB, POU3F3, ECHS1, TESK1, CEP72, MRPS25, CIB1, C19orf73, ZNF695, SP2, SLC24A1, MBTPS2,
SAMD4A, ABCD2, DDT, AKT1, H2AC17, SSTR1, PGPEP1, CTAGE1, TTC22, HSPB8, TRBC2, TNFRSF12A, CUTA, SI, SPINT3, CCNT1, CDK6, RPS2P45, COPS6, RHOC, ADRM1, DPM3, PMPCA, RAB30, GPR32,
SLC12A1, SLCO5A1, CYP3A43, KRT35, CLIC5, H2AC16, VHL, KRT31, FBXW10B, H3C11, AOPEP, GALT, COL19A1, TMEM160, XCR1, PSPN, FOXD2, PGAP6, SEMG1, UBE4B, LOC100130741, PRKAG2, TPM2, EFNA2, RRAD,
PRDX2, TAS2R16, NENF, IAPP, SCT, METTL8, POTEKP, P2RX3, TEX12, FAM90A1, WIZ, MORC4, ZSCAN2, KRT33B, ULBP1, TLR3, ARL14, CYP2J2, RARA, NES, GSTM1, PTPN14, OSBPL7, TMOD3, IL19,
RAD23A, GPR85, R3HCC1L, HRAS, THRB, CASP10, RTL8A, TMLHE, EOLA2, KCNA1, DNMT3A, SBSPON, PRSS12, HFE, RXFP3, MAGEC1, TGM2, PPIF, KRT12, LPAL2, RAVER2, ISCU, OPRD1, ARTN, NOSIP,
CYP7A1, KIAA1654, PPP1R1A, VWF, PTGDR2, PLEKHM1, HTR5A, ABCA11P, OSM, CLDN16, FOXE3, DGCR6L, MBD1, ALAS1, MMP13, IL32, SERHL2, SDR39U1, DPY19L1P1, FLJ13224, CCDC51, TSPY1, RPS19BP1, MOGAT2, SARS2,
ZNF557, TSHR, COA4, PARD6B, H2BC11, TAAR3P, SLC6A11, MRPS15, LRRC15, GBX1, PEX19, PGM1, ESR2, SEMA7A, CYTH3, ACOX3, CLK3, UCP1, RMND1, OR2J2, MGAT5, PHKG1, ZFP30, ASMT, OGFOD3,
HOXB1, POLR2E, ARL15, CCDC40, TRHR, RASAL2, RAB40C, SLC7A10, NAT8B, IGF2-AS, SYNDIG1, SLC7A2, TRPC7, KCNAB3, PRRG3, OR2J3, LTBP4, ZKSCAN8, FHOD3, CASQ1, KRT36, SYNGR4, CRYBA2, DRD4, DRD1,
CRYBB3, DKK4, ENDOU, CABP5, AJAP1, EXOSC4, H3C1, CETP, TIMM50, GREM2, INPP5J, SSX5, PYGM, RHOD, HOXB8, IKZF3, KIF25, GUCY2D, SLC30A4, HYAL1, CDH5, SOX1, DNAI1, PCDHB11, DNASE2B,
PGP, GUCY1A2, TOM1, BDKRB1, RDH5, CEACAM3, KIR2DL4, EPHA1, ANXA13, SLC45A2, PARVB, POU4F2, MTTP, GRTP1, IFNB1, GJB5, OR6A2, OR7C2, DUSP21, FCGR1A, PCDHA6, TMEM143, SLC52A1, TAS2R14, HOXA6,
ZNF215, ACTA1, KXD1, OR2H1, ADRA2B, NABP1, MATN4, OR12D2, TMOD2, PRDM12, LRIT1, BAG4, PDLIM2, LPO, NUDT7, PAX9, KIR2DS4, LCE2B, PTH2R, TEC, TCP11L1, SHH, MAGEB4, ALOX12B, RPS9,
FLJ20712, HOXA7, GSTT1, OR7E87P, S1PR2, CYSLTR1, LRRC37A4P, RPE65, USP21, FAM13C, REX1BD, DCXR, AGPAT2, IKZF4, NKIRAS2, TMED1, SMIM14, CCDC81, C8A, CASP2, MMP8, BMP10, DNAJB12, TRPV1, RCAN3,
SCN8A, DRD2, GPX5, ONECUT1, STUB1, PAX8, CHAT, SOCS1, CEMP1, ALKBH1, PTGDR, UQCC2, MYF6, GOSR2, ENG, GPR87, AMT, CLN8, IDI2-AS1, SLC17A1, NPR1, GFRA4, KCNJ6, MATN3, MCAT,
SERPINB3, ATP5MF, CORIN, P2RY1, RNF115, PCDHA5, PKD1L3, NPPC, SYNC, SRC, KRT81, SNTG2, AVPI1, ZNF132, MRPL28, RPS10, NTRK1, ZNF623, IL18BP, ORAI3, CACNA1S, MED25, FAM89B, VPS53, SLC29A1,
MYEF2, AQP1, FASLG, SLURP1, LRRC3, WSCD1, ASMTL, CAPN9, GMPR, DOK3, ITGA1, LPA, CYP2A6, CPS1-IT1, NUDT18, OBP2A, GIT1, VKORC1, PCDHGA1, MIPEP, HCG4B, TBC1D17, PMS2P4, CDX1, MPDU1,
BTBD18, NOX3, H1-5, PRMT1, STX10, FOXL2, TNP2, KAT5, CAVIN1, DUSP23, XIAP, TIMM13, TNFRSF10D, HEATR6, GHRHR, CTAG2, TGFBR1, PLD1, SENP7, SEMA3A, CASKIN2, NHLH2, OR2H2, GABRA3, ST8SIA5,
PCDHB12, TRMT9B, TRPA1, IFNA1, CER1, KPLCE, CS, KLRC3, FGF3, SLC35E2A, GPR20, MMP20, SORCS3, ZNF141, CHMP2A, KCNE5, DLX5, PRCC, G6PC2, BMP8B, ULBP2, LYRM2, MCHR1, MTA2, GAGE1,
SLC39A1, PHOX2B, CYP2C8, ZBTB6, PTGER1, INSIG2, GAPDH, SPATA31F2P, ACTR1A, NTNG1, CMA1, MBD3, CLCA3P, OR10C1, LOC57399, LGMN, TSEN34, RPS5, EOLA1, MZT2B, WNT1, PRG4, OAZ1, CYP2E1, ZBED1,
AVPR1A, ZBTB10, DNAJC4, RBL1, MPST, RGS12, DUSP26, GLRA1, NFKBIL1, C9, DLEU2, ENTREP3, RANGRF, DYNLRB1, GPR63, C3orf52, PRUNE1, BMP15, ADCY6, SHOX2, ATG101, ADRA2C, DPYSL4, SLC8B1, PVR,
NOTCH4, NFYC, PTGER3, TOR4A, TBL3, TUBAL3, ADAMTS3, MC5R, KLHDC3, MAGEA8, CEACAM8, CTTN, SNX11, LOC100287590, ERF, FAM174C, ANGPT2, LRRC47, TMPRSS3, MUSK, DHX30, BGN, FKBPL, NIP7, SCAP,
NME3, LTC4S, CDH7, SGF29, FAH, GPALPP1, FRMPD1, LCT, GZMH, FRMD4B, NIT1, CCL23, LCOR, KRI1, TSEN2, LRRC19, ZNF174, DCT, KCND1, ZNF10, ZNF197, LOC441204, NOAZFP, HCN4, PTENP1,
ZNF749, KCNH1, CIZ1, SMG1, HIC1, DNAJA3, PDE6A, LY6G6E, ZNF550, MLPH, OR2W1, FOXN2, CEP295, MUC5AC, SIVA1

Set: Heart
1: A hollow muscular organ of vertebrate animals that by its rhythmic contraction acts as a force pump maintaining the circulation of the blood. 2: A structure in an invertebrate animal functionally analogous to the vertebrate heart. (BRENDA Tissue and Enzyme Source Ontology, BTO_0000562)
